Organism: Mus musculus
Source: Mouse Genome Informatics, Mammalian Phenotype annotations of single-gene genotypes

Genes whose perturbation gives this phenotype (7):
- Cacna1a (calcium channel, voltage-dependent, P/Q type, alpha 1A subunit): Cacna1a<tm1Maag>/Cacna1a<tm1Maag> PMID:15003170
- Chat (choline O-acetyltransferase): Chat/Slc18a3<tm1.1Vpra>/Chat/Slc18a3<tm1.1Vpra> PMID:19635813
- Col13a1 (collagen, type XIII, alpha 1): Col13a1<tm3.1Pih>/Col13a1<tm3.1Pih> PMID:20844119
- Slc17a8 (solute carrier family 17 (sodium-dependent inorganic phosphate cotransporter), member 8): Slc17a8<tm1Selm>/Slc17a8<tm1Selm> PMID:18278042
- Slc18a3 (solute carrier family 18 (vesicular monoamine), member 3): Slc18a3<tm1Mca>/Slc18a3<tm1Mca> PMID:16950158; Slc18a3<tm1Mca>/Slc18a3<+> PMID:16950158; Chat/Slc18a3<tm1.1Vpra>/Chat/Slc18a3<tm1.1Vpra> PMID:19635813
- Slc5a7 (solute carrier family 5 (choline transporter), member 7): Slc5a7<tm1Rbl>/Slc5a7<tm1Rbl> PMID:15173594
- Stxbp5l (syntaxin binding protein 5-like): Stxbp5l<tm1.1Aljg>/Stxbp5l<tm1.1Aljg> PMID:24744148

Phenotype: abnormal synaptic acetylcholine release
aberrant release into synapses of the excitatory neurotransmitter found at neuromuscular junctions, autonomic ganglia, parasympathetic effector junctions, a subset of sympathetic effector junctions, and at many sites in the central nervous system
Identifier: MP:0004836
Synonyms: abnormal AcH release
Parent terms: is a abnormal neurotransmitter secretion
